Organism: Homo sapiens
Source: ChEA3 tissue library, fibroblast
Content: genes co-expressed with the factor in samples of this tissue

Co-expressed genes (300):
RP5-1000K24.2, PLIN5, ABCA13, FAM227A, ZNF665, SLC26A8, ZNF766, TCF23, RNF222, PRAM1, ZNF793, NR1I3, HELB, NOS1, RP11-307A17.2, CFAP69, YWHAQP5, VENTXP4, HAMP, DYNC2LI1, HTN3, SCAND2P, AC016712.1, CCDC198, FAM153B,
CFAP97D1, PDE6A, CA5A, NUCLEOLINP1, RPS6KA5, MPV17L, C2orf81, CFAP92, NCMAP, KLRD1, N4BP2L2, DELEC1, FNIP1, SPN, METTL15, MTND1P10, PLEKHD1, COL28A1, RP11-586D19.1, FAM221A, ACOT11, SV2C, CFAP300, ZNF20, ARL11,
CD28, EYS, RRN3P1, ZNF674, ZNF713, AC156455.2, PAAF1, SULT2B1, ACSM3, GLIPR1L2, PCDHA4, CRTAM, CCDC122, DNASE1L3, PRRG4, CATIP, GLRA3, CAPS, KCNB1, DNAAF1, ATP6V0D2, TCERG1L, FRRS1L, RP11-44F14.1, NIBAN3,
ACSL6, RP11-484L7.2, RP11-583F2.1, PKD1L2, ELOCP30, GVQW1, KMT2E, RP11-373N22.4, LINC02210, CLEC3A, RPS6P20, AC141586.5, DRC8, MYLK3, IAPP, SERPINA10, ZNF844, LYL1, HAP1, AC012454.4, IKZF3, RP5-1198O20.5, ZNF383, MAP3K15, TNFRSF9,
GOSR1, NOTCH4, ANKRD10, TOB1, SPATA6L, DNAH7, CCL22, CFAP221, INTU, LRRC49, CATSPERG, TTC22, GGT6, PIGP, RPAP2, RP11-184B22.2, SLFN12L, CCNB3P1, ADAM29, TYW5, MS4A7, FCAR, NOPCHAP1, MYCBPAP, KIR3DX1,
AC110926.4, PCDHGA8, RP11-644F5.10, AARD, AC005281.1, ZNF442, HYAL4, TCAF2, HERC2P5, BMP3, ANKRD36BP2, SPDEF, LRTOMT, PIGR, ANKRD36B, GYG2P1, TMEM191C, CIROZ, RP11-646I6.3, GSTM2P1, FAM228B, TMEM212, WHAMMP3, SLC1A6, P2RX5-TAX1BP3,
RP11-153M7.3, HERC2P8, SGPP2, TRAPPC2, ZNF785, AC005154.8, TMEM192, CCDC30, IAH1, CABP4, DNAH2, FAM216B, ELMO1, ASB3, TOR1AIP2, CSNK1A1, FRMD4B, FAM47E, MTCO1P25, PDE4C, FAM204A, SPINK9, PTPN3, PKD2L2, TF,
SGK3, AP000619.5, MEFV, TPH2, ZNF440, NLRC3, RP5-961K14.2, SNRNP35, RERG, AGO3, ALDH8A1, PPP5D1P, ANKRD12, ZNF518B, SAR1A, RGR, ZNF385C, MTPAP, DCDC1, MCF2L2, TERB1, TBL1XR1, ZNF234, ACKR2, RASSF6,
RP11-294O2.1, C1orf56, C6orf62, TRAPPC3L, ATG12, ZNF557, CCDC125, PINLYP, MPIG6B, RP11-809N15.3, AGXT, CFAP107, EXOC3L2, PSPN, ACBD7, PLA2G2D, WDPCP, GSDMC, ATP10B, POTEC, FCRL2, PIGBOS1, ODCP, RP11-382D8.5, CIITA,
KRT42P, TBCCD1, IYD, WNT9B, RGPD5, C4BPB, HTN1, ZC3H6, RAP2B, SLC15A2, MIER1, CDC20B, TMC7, FPR1, SFTPB, PTGES3L, CRX, RDH16, TOGARAM2, ZNF250, CYP20A1, CTD-3105H18.18, NLRP12, TM2D1, RBM48,
CR1, TAF8, REL, TSLIG3C, DGKB, CYP3A43, STMND1, CLEC7A, ADH4, SSBP2, ANKRD45, SAR1B, PTPN7, MRPS17P1, CEACAM22P, RBMS3, ZCCHC8, ZC3H12D, CTB-167G5.6, SUN3, LILRA2, SH2D6, FRK, ZNG1A, DPYSL2,
CTD-2542C24.2, OTUD6A, AP002962.1, SMAD2, RNF125, ZNF486, CFL1P1, MZB1, SLC13A5, ZNF562, ZNF283, DLEC1, ESYT3, ZNF774, FTLP2, RP11-166O4.4, ZFP14, PTCHD1, HINFP, TMEM184A, SEC14L5, VMP1, LDHAL6CP, C1orf167, ACOXL

Transcription factor: ZBTB43 (zinc finger and BTB domain containing 43)
